Relations of Homo sapiens MROH9 in curated interaction databases, through Pathway Commons

MROH9 interacts with GLO1 (BioGRID) [PMID 33961781]; PRKN (BioGRID) [PMID 35256949]; RNF123 (BioGRID) [PMID 29676528].